Organism: Homo sapiens
Source: ChEA3 tissue library, brain
Content: genes co-expressed with the factor in samples of this tissue

Co-expressed genes (300):
EIF4E UBA6 TMEM33 CSNK1A1 RP11-572P18.1 CALM2 LDHAL6CP ZNF286A SRSF6 MARCKS ANKRD10 TECRL HTN3 ORC4 SRGAP2C WTAP C6orf62 SEPTIN7 PPP1R12A MORF4L1 DDX5 BRD8 BAG4 ARHGAP15 JKAMP
SPATA6L EYS MTPAP ARF6 PARP15 PPP1CB SNRPGP10 TMEM41B THUMPD1 KLHL28 LCLAT1 RDH16 STMN1 SLC39A9 TPH2 DMTF1 ALPK1 SLC22A25 AP002962.1 CFAP69 SAR1A AKR1B15 IGDCC4 ACSM2A PDS5B
PPIP5K2 HTN1 RANBP17 MRPL42 SRSF3 RO60 MORC4 APOL4 CHD1 EPPIN RP11-153M7.3 SAR1B CYSLTR1 TIA1 HSPE1-MOB4 ERO1A ZNF292 PCMTD2 RP1-76C18.1 PATE4 DELEC1 LDHB HTRA4 ATRX MAPK1IP1L
MCTP2 ZNF518B ORC3 ZNF518A MAP3K1 UBA3 PAFAH1B2 BCLAF1 ASB3 EFCAB6 GGNBP1 ASB4 CHD9 MPHOSPH9 DCP2 MED12L NHSL1 ABCC9 ASTN2 CHP1 TIGD1 TCAF2 MMS22L GPBP1 AC008072.1
POTEC DCLRE1C CAPZA1 REXO1L1P RP11-749H20.3 HAT1 MIER1 PSMA2 CTD-2554C21.2 PTEN CDC42BPA CLK1 MYOM3 TRAPPC3L SBNO1 SEC22B ARID2 STT3A SSBP2 ZNF638 ZNF670 ZPBP2 NXNL2 THOC2 THRAP3
CTD-2027I19.2 ADNP DYNAP VNN3P PUS7L NUP107 ANP32E BAZ2B RP11-526A4.1 SALL3 EIF2A ZC3H11D IGFL4 ZCCHC7 PCMTD1 SLFN12L GADL1 FRK OPHN1 SREK1 PGM3 ADH4 DNTTIP2 TMEM209 AASDH
GALR1 MED23 TOB1 LINC02898 AL365202.1 EFCAB3 ASCC1 TBL1XR1 FAM171B RP4-635E18.9 AL023806.1 SHC4 UBR2 FNIP1 AEBP2 TMEM182 KCNE4 SRSF10 LINS1 FCRL5 MCOLN3 RPAP2 TMEM212 RP11-484L7.2 RNF217
SFT2D2 VPS13B POGLUT1 TCF12 PON2 XRRA1 PGGT1B MMADHC PTPRZ1 PHIP RIMKLB CLN5 KANSL1L N4BP2L2 TLK1 NUP43 CLHC1 HBP1 STRN3 CACUL1 ATP10B TCEANC ETNK1 DCUN1D4 C18orf54
CASP2 NEK1 MYNN REV3L CPN2 FAM241A HAPSTR1 ZNF451 JMJD1C MIPOL1 ZNF471 DNAJC10 POLQ ANKRD20A19P NUSAP1 ZFHX4 TEX35 SLC5A1 SLFN12 SUB1 BZW1 MDM4 IFT74 CDK1 ESCO1
GPATCH2L FAM76A CNOT9 TOP2A FMO5 KIF20B CAMK2D WNK3 FSIP2 DCUN1D1 LSM12 HIBCH RFX3 AASS UBE4A GNAI3 IDH1 SNX13 SLC14A2 TOR1AIP2 DPYSL2 C9orf72 CCDC66 SUGT1 CACNB2
ALG10B DYNC2H1 RP11-98J23.2 CA5B CCDC90B SET UBE2G1 CAPZA2 ZNF571 CENPC ZNF93 ABCA9 PTBP2 C1orf56 ERVW-1 CCDC125 RND3 RPL7 ABCA1 SPDYE2 KYNU SULT1C5P ENAH TTK UBE2W
AC007326.1 PPP6R3 SRPRB WSB1 PSMB5 SHISA9 XRCC4 AC008565.1 SF3B1 KLF8 ZFYVE16 PDCD4 TSC22D2 VDAC3 MOB1A CALU PSMA4 RP11-460G11.2 GDAP2 PSMC6 TMTC3 NUDT3 DDX3X ACSM2B EYA3

Transcription factor: MTERF1 (mitochondrial transcription termination factor 1)
